microRNA set: AI429214
Species: Mus musculus
Database: miEAA, miRTarBase mature

microRNAs (22):
- mmu-miR-466d-3p
- mmu-miR-3552
- mmu-miR-466n-3p
- mmu-miR-466a-3p
- mmu-miR-297b-3p
- mmu-miR-466b-3p
- mmu-miR-466p-3p
- mmu-miR-466e-3p
- mmu-miR-466c-3p
- mmu-miR-466f-3p
- mmu-miR-467f
- mmu-miR-466q
- mmu-miR-466m-3p
- mmu-miR-3064-5p
- mmu-miR-9768-3p
- mmu-miR-669m-3p
- mmu-miR-669f-3p
- mmu-miR-1b-5p
- mmu-miR-467g
- mmu-miR-3085-3p
- mmu-miR-669c-3p
- mmu-miR-466o-3p
